# long QT syndrome 11

Organism: Danio rerio
Source: Alliance of Genome Resources disease annotations
Evidence codes: IEA electronic annotation

A long QT syndrome that has material basis in dominant inheritance of mutation in the AKAP9 gene on chromosome 7q21.2.

Associated genes (1):
- akap9 (A-kinase anchoring protein 9): implicated via orthology, IEA based on AKAP9 (Hsa)

Identifier: DOID:0110652
Synonyms: AKAP9-RELATED CONDITION; LQT11
Parent terms: is a autosomal dominant disease; is a long QT syndrome
